regulation of phosphorylation of RNA polymerase II C-terminal domain (GO:1901407)
Caenorhabditis elegans, WormEnrichr library GO Biological Process AutoRIF Predicted zscore

Set type: genes predicted for the term from their co-expression with genes already linked to it

Genes (200):
glr-5, ric-8, unc-80, egl-2, snrp-200, mfsd-6, sipa-1, arrd-28, ama-1, jac-1, ten-1, che-3, unc-73, hmr-1, dpy-28, prp-8, osm-3, dmsr-3, cha-1, lin-59, unc-40, ZK1307.7, vab-15, fnip-2, ptp-3,
sdc-3, vab-1, F09E5.12, qui-1, unc-10, cls-3, daf-1, tsct-2, frm-8, unc-79, pac-1, glr-1, sam-10, ceh-17, unc-41, chd-3, unc-33, twk-2, dyb-1, rbc-2, pde-3, zoo-1, acy-2, otub-4, glc-3,
lrk-1, sea-2, Y50D7A.8, dgk-3, gpr-158, wnk-1, cmk-1, cnt-2, nhl-3, dpy-21, nhr-20, daf-5, rgs-6, F25B4.3, snn-1, wdfy-3, Y53G8AL.1, cfap-36, pqn-41, kcnl-3, phf-10, Y60A3A.11, unc-26, sop-3, pqn-87,
T13A10.2, daf-19, lin-13, npr-34, tbc-8, smk-1, taf-3, unc-119, F08D12.12, unc-71, rga-6, jnk-1, mpz-1, T06G6.3, Y52B11A.4, Y53F4B.12, pqn-15, rig-4, citk-1, spat-3, bug-1, Y79H2A.3, rimb-1, F37A4.6, rpm-1,
arrd-6, pqe-1, elks-1, zfp-1, unc-2, daf-2, phkb-1, R04E5.8, unc-34, Y39G10AR.11, rpi-2, ckk-1, baz-2, spc-1, dop-5, dmsr-5, coh-1, F28E10.1, tyra-3, tol-1, cla-1, rbr-2, din-1, zag-1, cbp-1,
kel-1, npr-3, let-765, sop-2, pqn-65, toe-4, sur-2, gcy-19, Y54G2A.26, plx-2, xpo-1, unc-70, trr-1, mig-38, efn-4, F10E7.9, F14B6.2, tmem-132, R01E6.7, Y106G6G.2, unc-31, T10D4.6, syd-1, dmd-9, set-26,
M03C11.1, F54C8.6, jip-1, rbf-1, mab-20, cdh-4, DH11.5, Y73F8A.5, sax-3, aex-3, grk-1, prhg-1, nca-2, cam-1, vps-50, gei-8, Y20F4.4, trk-1, set-16, chd-7, fmil-1, R10F2.5, nlr-1, K09F5.6, M02E1.1,
mgl-3, let-526, mcd-1, sma-9, lrp-2, gogo-1, dpy-22, syg-1, attf-3, T04C9.1, clh-2, pag-3, dip-2, mtm-3, ubr-5, magi-1, sax-2, nurf-1, jmjd-2, pll-1, plx-1, lgc-46, nrx-1, ssl-1, ceh-24
